transcription factor TFIIF complex
Candida albicans SC5314, Gene Ontology annotations

A general transcription initiation factor which in humans consists of a heterodimer of an alpha and a beta subunit. Helps recruit RNA polymerase II to the initiation complex and promotes translation elongation.

Identifier: GO:0005674
Parent terms: is a RNA polymerase II transcription regulator complex; part of RNA polymerase II, holoenzyme
Aspect: cellular component
Evidence codes: IBA biological aspect of ancestor

Genes annotated directly (3):
- TFG1 (transcription factor IIF subunit): part of, IBA
- TAF14 (TATA-binding protein-associated factor): part of, IBA
- CAALFM_C200220CA (transcription factor IIF subunit): part of, IBA
